Gene set: Vasculature-erythrocyte
Species: Homo sapiens
Database: Enrichr library Tabula Sapiens
Set type: marker genes of a cell type
Resource: https://tabula-sapiens-portal.ds.czbiohub.org/

Genes (100):
- AHSP (alpha hemoglobin stabilizing protein)
- ALAS2 (5'-aminolevulinate synthase 2)
- ATP5F1E (ATP synthase F1 subunit epsilon)
- BLVRB (biliverdin reductase B)
- BNIP3L (BCL2 interacting protein 3 like)
- BSG (basigin (Ok blood group))
- CA1 (carbonic anhydrase 1)
- CA2 (carbonic anhydrase 2)
- EEF1A1 (eukaryotic translation elongation factor 1 alpha 1)
- EIF1 (eukaryotic translation initiation factor 1)
- FAU (FAU ubiquitin like and ribosomal protein S30 fusion)
- FKBP8 (FKBP prolyl isomerase 8)
- FTH1 (ferritin heavy chain 1)
- FTL (ferritin light chain)
- GLRX5 (glutaredoxin 5)
- GPX1 (glutathione peroxidase 1)
- GSPT1 (G1 to S phase transition 1)
- GUK1 (guanylate kinase 1)
- GYPC (glycophorin C (Gerbich blood group))
- H4C3 (H4 clustered histone 3)
- HBA1 (hemoglobin subunit alpha 1)
- HBA2 (hemoglobin subunit alpha 2)
- HBB (hemoglobin subunit beta)
- HBD (hemoglobin subunit delta)
- HSP90AA1 (heat shock protein 90 alpha family class A member 1)
- MT-ATP6 (mitochondrially encoded ATP synthase 6)
- MT-CO1 (mitochondrially encoded cytochrome c oxidase I)
- MT-CO2 (mitochondrially encoded cytochrome c oxidase II)
- MT-CO3 (mitochondrially encoded cytochrome c oxidase III)
- MT-CYB (mitochondrially encoded cytochrome b)
- MT-ND3 (mitochondrially encoded NADH dehydrogenase 3)
- MT-ND4 (mitochondrially encoded NADH dehydrogenase 4)
- OAZ1 (ornithine decarboxylase antizyme 1)
- PRDX2 (peroxiredoxin 2)
- PTMA (prothymosin alpha)
- RBM38 (RNA binding motif protein 38)
- RPL10A (ribosomal protein L10a)
- RPL11 (ribosomal protein L11)
- RPL12 (ribosomal protein L12)
- RPL13A (ribosomal protein L13a)
- RPL14 (ribosomal protein L14)
- RPL15 (ribosomal protein L15)
- RPL18 (ribosomal protein L18)
- RPL18A (ribosomal protein L18a)
- RPL19 (ribosomal protein L19)
- RPL21 (ribosomal protein L21)
- RPL27A (ribosomal protein L27a)
- RPL28 (ribosomal protein L28)
- RPL29 (ribosomal protein L29)
- RPL3 (ribosomal protein L3)
- RPL30 (ribosomal protein L30)
- RPL32 (ribosomal protein L32)
- RPL34 (ribosomal protein L34)
- RPL35 (ribosomal protein L35)
- RPL35A (ribosomal protein L35a)
- RPL36 (ribosomal protein L36)
- RPL37 (ribosomal protein L37)
- RPL37A (ribosomal protein L37a)
- RPL39 (ribosomal protein L39)
- RPL41 (ribosomal protein L41)
- RPL6 (ribosomal protein L6)
- RPL7A (ribosomal protein L7a)
- RPL8 (ribosomal protein L8)
- RPLP0 (ribosomal protein lateral stalk subunit P0)
- RPLP1 (ribosomal protein lateral stalk subunit P1)
- RPLP2 (ribosomal protein lateral stalk subunit P2)
- RPS11 (ribosomal protein S11)
- RPS14 (ribosomal protein S14)
- RPS15 (ribosomal protein S15)
- RPS15A (ribosomal protein S15a)
- RPS16 (ribosomal protein S16)
- RPS18 (ribosomal protein S18)
- RPS19 (ribosomal protein S19)
- RPS2 (ribosomal protein S2)
- RPS20 (ribosomal protein S20)
- RPS21 (ribosomal protein S21)
- RPS23 (ribosomal protein S23)
- RPS24 (ribosomal protein S24)
- RPS27 (ribosomal protein S27)
- RPS27A (ribosomal protein S27a)
- RPS28 (ribosomal protein S28)
- RPS29 (ribosomal protein S29)
- RPS3 (ribosomal protein S3)
- RPS3A (ribosomal protein S3A)
- RPS4X (ribosomal protein S4 X-linked)
- RPS5 (ribosomal protein S5)
- RPS6 (ribosomal protein S6)
- RPS8 (ribosomal protein S8)
- RPS9 (ribosomal protein S9)
- RPSA (ribosomal protein SA)
- SLC25A37 (solute carrier family 25 member 37)
- SLC25A39 (solute carrier family 25 member 39)
- SNCA (synuclein alpha)
- TPT1 (tumor protein, translationally-controlled 1)
- TRIM58 (tripartite motif containing 58)
- TUBA1B (tubulin alpha 1b)
- UBA52 (ubiquitin A-52 residue ribosomal protein fusion product 1)
- UBB (ubiquitin B)
- YBX1 (Y-box binding protein 1)
- YBX3 (Y-box binding protein 3)
